Organism: Escherichia coli K-12 MG1655
Source: iModulonDB, dataset modulome
Method: independent component analysis of an RNA expression compendium
Expression variance explained: 0.27%

Member genes:
- yciE (b1257): DUF892 domain-containing protein YciE [Function unknown]
- yciF (b1258): DUF892 domain-containing protein YciF [Function unknown]
- yciG (b1259): protein YciG
- ymdF (b4518): conserved protein YmdF

iModulon: UC-K12-17 iModulon
Function: Unknown
Category: Unknown
